# SIBUTRAMINE HYDROCHLORIDE

Organism: Homo sapiens
Source: DGIdb

Targets (6):
- SLC6A2 (solute carrier family 6 member 2): inhibitor; ChEMBL
- SLC6A3 (solute carrier family 6 member 3): inhibitor; ChEMBL
- ALOX15 (arachidonate 15-lipoxygenase): DTC
- SLC6A4 (solute carrier family 6 member 4): inhibitor; ChEMBL
- CYP3A4 (cytochrome P450 family 3 subfamily A member 4): DTC
- TSHR (thyroid stimulating hormone receptor): DTC
